Organism: Homo sapiens
Source: Harmonizome dataset GeneRIF Biological Term Annotations
Set type: biological term
Association: gene-biological term associations from literature-supported statements describing functions of genes
Measurement: association by literature curation

Genes (110):
EGFR, HIF1A, PLAU, CTSD, POSTN, ESR1, CXCL8, DIXDC1, CDH1, ITGA5, PDGFD, COL1A1, STAT3, APLP2, CTSF, MMP9, ACAN, IL17A, TIMP4, SVIL, IFNG, ANGPT2, ANGPTL4, NCOA3, AKT2,
ETV1, FCGR3A, ICAM1, MGAT5, ADAMTS4, SMPD3, MMP12, FSCN1, GP6, CD55, TP53, MMP1, NES, NR1H3, FOSL1, PIK3R1, VAMP3, TGFBR2, GALNT3, PPARG, MIF, TIMP3, LEFTY2, KISS1, VEGFA,
BSG, MT2A, MUC5AC, MMP15, CD44, MMP7, YES1, MMP17, MMP14, VCAM1, ITGB1, EXOC4, MBL2, MRC1, MMP16, IL1B, MIR21, DDR2, EGR1, MAPK14, LRP1, ANO1, NEWENTRY, PLAT, FAS,
ADAMTS5, AR, CCN2, NFKB1, CSF2, MMP2, TXN, CNR2, SNAP23, TIMP2, PEBP1, MYB, TIMP1, F3, MMP11, STX12, SOD1, MMP13, THBS1, ADAM17, MAPK3, TGFB1, ANGPTL1, BAD, TNF,
JUN, ADAM12, MMP3, RELN, ADAM10, PRKACA, HPX, PROCR, MAPK1, RECK

Gene list: metalloproteinases
